GO term: oxidoreductase activity, acting on the aldehyde or oxo group of donors, iron-sulfur protein as acceptor
Species: Escherichia coli K-12
Database: Gene Ontology annotations
Description: Catalysis of an oxidation-reduction (redox) reaction in which an aldehyde or ketone (oxo) group acts as a hydrogen or electron donor and reduces an iron-sulfur protein.
Identifier: GO:0016625
Synonyms: oxidoreductase activity, acting on the aldehyde or oxo group of donors, iron-sulphur protein as acceptor
Parent terms: is a oxidoreductase activity, acting on the aldehyde or oxo group of donors
Child terms with annotated genes: pyruvate-flavodoxin oxidoreductase activity (1)
Aspect: molecular function
Evidence codes: IEA electronic annotation

Genes annotated directly (1):
- ydhV (putative oxidoreductase YdhV): enables, IEA

Further genes annotated to more specific terms (1):
- ydbK (putative pyruvate-flavodoxin oxidoreductase)
